Relations of Homo sapiens CATSPERG in curated interaction databases, through Pathway Commons

CATSPERG interacts with DDX39A (BioGRID) [PMID 32393512]; HNRNPL (BioGRID) [PMID 28611215]; PAXIP1 (BioGRID) [PMID 22990118]; PRNP (BioGRID) [PMID 36543142].